Organism: Rattus norvegicus
Source: miEAA, miRWalk GO mature

microRNAs (6):
- rno-miR-200a-3p
- rno-miR-200b-3p
- rno-miR-200c-3p
- rno-miR-290
- rno-miR-34a-5p
- rno-miR-429

microRNA set: GO0030900 forebrain development
